Gene list: increased thymus tumor incidence
Species: Mus musculus (genes given as human orthologs)
Database: Harmonizome dataset MPO Gene-Phenotype Associations
Description: greater than the expected number of neoplams in the thymus occurring in a specific population in a given time period (Mammalian Phenotype Ontology, MP_0010365)
Link: http://www.informatics.jax.org/searches/Phat.cgi?id=MP:0010365
Set type: phenotype
Association: gene-phenotype associations from phenotyping studies of knockout mice
Measurement: association by various assays depending on phenotype

Genes (50):
- ATAD5 (ATPase family AAA domain containing 5)
- ATM (ATM serine/threonine kinase)
- BMF (Bcl2 modifying factor)
- BRCA1 (BRCA1 DNA repair associated)
- BRCA2 (BRCA2 DNA repair associated)
- CDKN1A (cyclin dependent kinase inhibitor 1A)
- CDKN2A (cyclin dependent kinase inhibitor 2A)
- CDKN2C (cyclin dependent kinase inhibitor 2C)
- CHD2 (chromodomain helicase DNA binding protein 2)
- COP1 (COP1 E3 ubiquitin ligase)
- E2F1 (E2F transcription factor 1)
- EGR1 (early growth response 1)
- EPM2A (EPM2A glucan phosphatase, laforin)
- H2AX (H2A.X variant histone)
- HACE1 (HECT domain and ankyrin repeat containing E3 ubiquitin protein ligase 1)
- HTATIP2 (HIV-1 Tat interactive protein 2)
- IFNG (interferon gamma)
- IKZF1 (IKAROS family zinc finger 1)
- KRAS (KRas proto-oncogene, GTPase)
- LIG4 (DNA ligase 4)
- MCM2 (minichromosome maintenance complex component 2)
- MCM4 (minichromosome maintenance complex component 4)
- MDM2 (MDM2 proto-oncogene)
- MGMT (O-6-methylguanine-DNA methyltransferase)
- MLH1 (mutL homolog 1)
- MSH2 (mutS homolog 2)
- MTF1 (metal regulatory transcription factor 1)
- NBN (nibrin)
- NDRG1 (N-myc downstream regulated 1)
- PMS2 (PMS1 homolog 2, mismatch repair system component)
- POLD1 (DNA polymerase delta 1, catalytic subunit)
- PRDX1 (peroxiredoxin 1)
- PRF1 (perforin 1)
- PRKDC (protein kinase, DNA-activated, catalytic subunit)
- PTEN (phosphatase and tensin homolog)
- RAD50 (RAD50 double strand break repair protein)
- RC3H1 (ring finger and CCCH-type domains 1)
- RNF8 (ring finger protein 8)
- RUNX1 (RUNX family transcription factor 1)
- SKIL (SKI like proto-oncogene)
- SPI1 (Spi-1 proto-oncogene)
- SRPX (sushi repeat containing protein X-linked)
- TCF3 (transcription factor 3)
- TP53 (tumor protein p53)
- TP53BP1 (tumor protein p53 binding protein 1)
- TP53BP2 (tumor protein p53 binding protein 2)
- TP73 (tumor protein p73)
- UIMC1 (ubiquitin interaction motif containing 1)
- XRCC6 (X-ray repair cross complementing 6)
- ZEB1 (zinc finger E-box binding homeobox 1)
